Disease: Seizures
Species: Homo sapiens
Database: Comparative Toxicogenomics Database
Identifier: MESH:D012640

Marker or mechanism genes (98):
- TSC2 (TSC complex subunit 2): PMID 21062901, 28215400
- NOS1 (nitric oxide synthase 1): PMID 8749039
- CHRNB4 (cholinergic receptor nicotinic beta 4 subunit): PMID 14996991, 15275829
- SLC8A3 (solute carrier family 8 member A3): PMID 20888801
- GNB3 (G protein subunit beta 3): PMID 18855531
- OXT (oxytocin/neurophysin I prepropeptide): PMID 19397503, 292422, 3923190, 5067144, 5493616
- GABRA5 (gamma-aminobutyric acid type A receptor subunit alpha5): PMID 8985701
- ABCB1A: PMID 17437408
- MT3 (metallothionein 3): PMID 23266720
- OPRM1 (opioid receptor mu 1): PMID 1675896, 18042875
- IMPA1 (inositol monophosphatase 1): PMID 17460611
- CNR1 (cannabinoid receptor 1): PMID 12954810, 26460022
- SENP2 (SUMO specific peptidase 2): PMID 34509475
- ABCC2 (ATP binding cassette subfamily C member 2): PMID 16504477
- CRH (corticotropin releasing hormone): PMID 11074187, 1596084, 1700951, 1914160, 7821275
- SLC1A1 (solute carrier family 1 member 1): PMID 23262392
- DRD2 (dopamine receptor D2): PMID 11860278, 1829682, 7936204
- NGFR (nerve growth factor receptor): PMID 10436046
- CNNM2 (cyclin and CBS domain divalent metal cation transport mediator 2): PMID 23027747
- LEO1 (LEO1 component of Paf1/RNA polymerase II complex): PMID 17074045
- TRH (thyrotropin releasing hormone): PMID 10443546, 15781040
- MIB1 (MIB E3 ubiquitin protein ligase 1): PMID 20943912
- SLC30A1 (solute carrier family 30 member 1): PMID 23266720
- ABAT (4-aminobutyrate aminotransferase): PMID 10407778
- AGT (angiotensinogen): PMID 16771832
- IL6 (interleukin 6): PMID 12836160
- APEX1 (apurinic/apyrimidinic endodeoxyribonuclease 1): PMID 20446108
- NRP2 (neuropilin 2): PMID 18657176
- MECP2 (methyl-CpG binding protein 2): PMID 19921286
- SIGMAR1 (sigma receptor chaperone 1): PMID 11684152
- GAD2 (glutamate decarboxylase 2): PMID 8954991, 8985701
- CHRNA7 (cholinergic receptor nicotinic alpha 7 subunit): PMID 10565853, 10942032, 11893908, 14996991, 9495872
- SLC12A5 (solute carrier family 12 member 5): PMID 20086212
- HTR1A (5-hydroxytryptamine receptor 1A): PMID 12646302, 16313900, 2533336
- SYN2 (synapsin II): PMID 18701217
- KCNA2 (potassium voltage-gated channel subfamily A member 2): PMID 25751627
- IFNB1 (interferon beta 1): PMID 12432978
- PTGS2 (prostaglandin-endoperoxide synthase 2): PMID 14518562
- GABRA1 (gamma-aminobutyric acid type A receptor subunit alpha1): PMID 30949046
- ACAT1 (acetyl-CoA acetyltransferase 1): PMID 23266720
- DRD1 (dopamine receptor D1): PMID 1451735, 1829682
- PRKCD (protein kinase C delta): PMID 25895139
- TCF4 (transcription factor 4): PMID 18728071
- PARA: PMID 14978727
- OPRK1 (opioid receptor kappa 1): PMID 1675896, 18042875
- MPDZ (multiple PDZ domain crumbs cell polarity complex component): PMID 14960011
- ALAD (aminolevulinate dehydratase): PMID 19798568
- KCNJ11 (potassium inwardly rectifying channel subfamily J member 11): PMID 18021373
- SOD2 (superoxide dismutase 2): PMID 20446108
- KCNQ2 (potassium voltage-gated channel subfamily Q member 2): PMID 27602407
- CHRNA3 (cholinergic receptor nicotinic alpha 3 subunit): PMID 15275829
- SLC6A2 (solute carrier family 6 member 2): PMID 15911120
- PNKP (polynucleotide kinase 3'-phosphatase): PMID 20118933
- SLC8A1 (solute carrier family 8 member A1): PMID 20888801
- GRIK1 (glutamate ionotropic receptor kainate type subunit 1): PMID 12080343
- CLU (clusterin): PMID 23266720
- NOS2 (nitric oxide synthase 2): PMID 19559095
- HCN1 (hyperpolarization activated cyclic nucleotide gated potassium channel 1): PMID 20384728
- PLPPR1 (phospholipid phosphatase related 1): PMID 23266720
- ADCYAP1 (adenylate cyclase activating polypeptide 1): PMID 29673861
- CHRNA5 (cholinergic receptor nicotinic alpha 5 subunit): PMID 14996991, 9495872
- IDH2 (isocitrate dehydrogenase (NADP(+)) 2): PMID 27469509
- POLG (DNA polymerase gamma, catalytic subunit): PMID 20138553, 20446108
- GAMT (guanidinoacetate N-methyltransferase): PMID 15651030
- ADORA2A (adenosine A2a receptor): PMID 19488739
- EAS: PMID 14978727
- FOS (Fos proto-oncogene, AP-1 transcription factor subunit): PMID 11955713, 12946577, 8923670, 9630518
- CDKL5 (cyclin dependent kinase like 5): PMID 22264704
- JUS: PMID 14978727
- CHRNA4 (cholinergic receptor nicotinic alpha 4 subunit): PMID 10942032, 16339034
- TSC1 (TSC complex subunit 1): PMID 28215400
- BDNF (brain derived neurotrophic factor): PMID 15781040, 21269288, 9073163
- RBFOX1 (RNA binding fox-1 homolog 1): PMID 21623373
- PIGM (phosphatidylinositol glycan anchor biosynthesis class M): PMID 16767100
- NPY (neuropeptide Y): PMID 15451008, 16194568, 18005069
- SLC6A1 (solute carrier family 6 member 1): PMID 11074187
- HTR1B (5-hydroxytryptamine receptor 1B): PMID 2533336
- CAT (catalase): PMID 18096215, 19616071, 20592767
- LETM1 (leucine zipper and EF-hand containing transmembrane protein 1): PMID 14706454
- ATP7A (ATPase copper transporting alpha): PMID 22815746
- INS1: PMID 3084764, 3928877, 6797439
- SLC17A7 (solute carrier family 17 member 7): PMID 18495095
- NGF (nerve growth factor): PMID 18815271
- IL1B (interleukin 1 beta): PMID 16824509
- PAM (peptidylglycine alpha-amidating monooxygenase): PMID 19815072
- ALPL (alkaline phosphatase, biomineralization associated): PMID 27466191, 7550313
- FOXG1 (forkhead box G1): PMID 18627055
- APOE (apolipoprotein E): PMID 23266720
- ADRA1B (adrenoceptor alpha 1B): PMID 19125850
- TBCD (tubulin folding cofactor D): PMID 27666370
- ACHE (acetylcholinesterase (Yt blood group)): PMID 19941057, 27083141
- SLC2A1 (solute carrier family 2 member 1): PMID 10980529, 11603379, 9462754
- CHRM1 (cholinergic receptor muscarinic 1): PMID 10069499, 11392617, 12091480, 12713643, 8028781
- POMC (proopiomelanocortin): PMID 1656808, 2169275, 2554740, 2821097, 6324019
- CHAT (choline O-acetyltransferase): PMID 19941057
- PVALB (parvalbumin): PMID 18495095
- INS (insulin): PMID 14714756, 4115818
- SST (somatostatin): PMID 16771832, 20134357, 7913897

Therapeutic target genes (22):
- ACHE (acetylcholinesterase (Yt blood group)): PMID 19941057, 27083141
- ALPL (alkaline phosphatase, biomineralization associated): PMID 27466191, 7550313
- BCHE (butyrylcholinesterase): PMID 18597747, 20971807, 8667461
- BDNF (brain derived neurotrophic factor): PMID 15781040, 21269288, 9073163
- CAT (catalase): PMID 18096215, 19616071, 20592767
- CCK (cholecystokinin): PMID 6265841
- CNR1 (cannabinoid receptor 1): PMID 12954810, 26460022
- CYP11A1 (cytochrome P450 family 11 subfamily A member 1): PMID 19125849
- DRD2 (dopamine receptor D2): PMID 11860278, 1829682, 7936204
- DRD3 (dopamine receptor D3): PMID 18566292
- FAAH (fatty acid amide hydrolase): PMID 25933444
- FGF2 (fibroblast growth factor 2): PMID 21269288
- GHRL (ghrelin and obestatin prepropeptide): PMID 19429016
- HTR1A (5-hydroxytryptamine receptor 1A): PMID 12646302, 16313900, 2533336
- LEP (leptin): PMID 17993459
- NPY (neuropeptide Y): PMID 15451008, 16194568, 18005069
- OPRK1 (opioid receptor kappa 1): PMID 1675896, 18042875
- PDYN (prodynorphin): PMID 1675896
- POMC (proopiomelanocortin): PMID 1656808, 2169275, 2554740, 2821097, 6324019
- REST (RE1 silencing transcription factor): PMID 21905079
- SST (somatostatin): PMID 16771832, 20134357, 7913897
- SSTR2 (somatostatin receptor 2): PMID 16771832
